Organism: Homo sapiens
Source: Harmonizome dataset CCLE Cell Line Gene Mutation Profiles
Set type: cell line
Association: gene-cell line associations by mutation of gene in cell line
Measurement: gene mutation by hybrid capture sequencing

Genes (95):
AAK1, ADAM28, ADAM32, ADGRG4, AFDN, AKAP12, ALPK1, ASPH, AURKC, AXIN1, BCL2A1, CACNB2, CD44, CDK11B, CEP43, CLTCL1, CTBP2, CXCR4, DGKB, DPYD, DYRK1A, EPHA6, EPHB1, ETV1, FANCD2,
FASLG, FLI1, FN1, FOXP1, GRIA3, GRK6, GUCY2C, HEPH, HERC2, HIF1A, HNF1A, HOXA11, HSP90B1, ILK, KAT6B, KLK7, KMT2C, LATS2, LPP, LRRK2, MAML3, MAP3K1, MECOM, MLH1, MYLK,
NCAM1, NEK3, NFIA, NFKBIA, NLRP3, NPAT, NPM1, NPR1, NR1H2, NUP98, PAX3, PDE4DIP, PDK4, PER1, PGR, PIK3C2A, PIK3C2G, PLK2, PPP3R1, PRKAA2, PRKCA, PTCH2, RAPGEF2, RBPJ, RECQL4,
ROBO2, ROS1, RPS6KA5, SMO, STARD3, STK25, STK31, STK33, STKLD1, TAF1, TEC, TLK1, TNK2, TPR, TRIP11, TTBK1, TTN, UBE3B, VEGFC, XPC

Gene list: NALM19
cell line derived from haematopoietic_and_lymphoid_tissue (Cancer Cell Line Encyclopedia)
